GO0015078 hydrogen ion transmembrane transporter activity
Homo sapiens, miEAA, miRWalk GO mature

microRNAs (39):
- hsa-let-7a-5p
- hsa-let-7b-5p
- hsa-let-7c-3p
- hsa-let-7d-5p
- hsa-miR-1-3p
- hsa-miR-100-5p
- hsa-miR-103a-3p
- hsa-miR-122-5p
- hsa-miR-125a-3p
- hsa-miR-125a-5p
- hsa-miR-1260b
- hsa-miR-1301-3p
- hsa-miR-149-5p
- hsa-miR-16-5p
- hsa-miR-185-5p
- hsa-miR-18a-5p
- hsa-miR-192-5p
- hsa-miR-196a-5p
- hsa-miR-215-5p
- hsa-miR-218-5p
- hsa-miR-24-3p
- hsa-miR-26b-5p
- hsa-miR-30a-5p
- hsa-miR-320a-3p
- hsa-miR-324-5p
- hsa-miR-331-3p
- hsa-miR-335-5p
- hsa-miR-374b-5p
- hsa-miR-423-3p
- hsa-miR-484
- hsa-miR-500a-5p
- hsa-miR-503-5p
- hsa-miR-629-5p
- hsa-miR-744-5p
- hsa-miR-769-3p
- hsa-miR-877-3p
- hsa-miR-877-5p
- hsa-miR-92a-3p
- hsa-miR-92b-3p
